# Hyperinsulinism due to UCP2 deficiency ORPHA:276556

Organism: Homo sapiens
Source: Enrichr library Orphanet Augmented 2021
Set type: genes associated with a disease
Resource: http://www.orphadata.org/

Genes (101):
- ACRBP (acrosin binding protein)
- ADGRG5 (adhesion G protein-coupled receptor G5)
- ALOX5AP (arachidonate 5-lipoxygenase activating protein)
- APOBR (apolipoprotein B receptor)
- ARHGAP30 (Rho GTPase activating protein 30)
- ARHGAP4 (Rho GTPase activating protein 4)
- ARHGAP45 (Rho GTPase activating protein 45)
- ARHGAP9 (Rho GTPase activating protein 9)
- ARRB2 (arrestin beta 2)
- ATP2A3 (ATPase sarcoplasmic/endoplasmic reticulum Ca2+ transporting 3)
- BATF (basic leucine zipper ATF-like transcription factor)
- BIN2 (bridging integrator 2)
- C11orf21 (chromosome 11 open reading frame 21)
- CCR7 (C-C motif chemokine receptor 7)
- CD244 (CD244 molecule)
- CD300A (CD300a molecule)
- CD37 (CD37 molecule)
- CD3E (CD3 epsilon subunit of T-cell receptor complex)
- CD48 (CD48 molecule)
- CD52 (CD52 molecule)
- CD53 (CD53 molecule)
- CD79A (CD79a molecule)
- CD79B (CD79b molecule)
- CEACAM21 (CEA cell adhesion molecule 21)
- CORO1A (coronin 1A)
- CST7 (cystatin F)
- CXCR3 (C-X-C motif chemokine receptor 3)
- CXCR4 (C-X-C motif chemokine receptor 4)
- CXorf65 (chromosome X open reading frame 65)
- CYBA (cytochrome b-245 alpha chain)
- CYTIP (cytohesin 1 interacting protein)
- DENND1C (DENN domain containing 1C)
- DOK2 (docking protein 2)
- DPEP2 (dipeptidase 2)
- FCMR (Fc mu receptor)
- FERMT3 (FERM domain containing kindlin 3)
- FGD3 (FYVE, RhoGEF and PH domain containing 3)
- FMNL1 (formin like 1)
- GMFG (glia maturation factor gamma)
- GMIP (GEM interacting protein)
- GPSM3 (G protein signaling modulator 3)
- HCST (hematopoietic cell signal transducer)
- ICAM3 (intercellular adhesion molecule 3)
- IGFLR1 (IGF like family receptor 1)
- IKZF1 (IKAROS family zinc finger 1)
- IL10RA (interleukin 10 receptor subunit alpha)
- IL2RG (interleukin 2 receptor subunit gamma)
- ITGAL (integrin subunit alpha L)
- ITGB2 (integrin subunit beta 2)
- ITGB7 (integrin subunit beta 7)
- JAML (junction adhesion molecule like)
- LCK (LCK proto-oncogene, Src family tyrosine kinase)
- LGALS9 (galectin 9)
- LIMD2 (LIM domain containing 2)
- LSP1 (lymphocyte specific protein 1)
- LTB (lymphotoxin beta)
- MAP4K1 (mitogen-activated protein kinase kinase kinase kinase 1)
- MFNG (MFNG O-fucosylpeptide 3-beta-N-acetylglucosaminyltransferase)
- MYO1F (myosin IF)
- MYO1G (myosin IG)
- NCF1 (neutrophil cytosolic factor 1)
- NCF1B (neutrophil cytosolic factor 1B (pseudogene))
- NCF1C (neutrophil cytosolic factor 1C (pseudogene))
- NCF4 (neutrophil cytosolic factor 4)
- NCR3 (natural cytotoxicity triggering receptor 3)
- NKG7 (natural killer cell granule protein 7)
- P2RY10 (P2Y receptor family member 10)
- P2RY8 (P2Y receptor family member 8)
- PARVG (parvin gamma)
- PIK3R5 (phosphoinositide-3-kinase regulatory subunit 5)
- PLCB2 (phospholipase C beta 2)
- PLEK (pleckstrin)
- PSMB10 (proteasome 20S subunit beta 10)
- PSTPIP1 (proline-serine-threonine phosphatase interacting protein 1)
- PTPN6 (protein tyrosine phosphatase non-receptor type 6)
- PTPN7 (protein tyrosine phosphatase non-receptor type 7)
- PTPRCAP (protein tyrosine phosphatase receptor type C associated protein)
- RASAL3 (RAS protein activator like 3)
- RGS19 (regulator of G protein signaling 19)
- RHOG (ras homolog family member G)
- RHOH (ras homolog family member H)
- S1PR4 (sphingosine-1-phosphate receptor 4)
- SASH3 (SAM and SH3 domain containing 3)
- SELPLG (selectin P ligand)
- SHKBP1 (SH3KBP1 binding protein 1)
- SIT1 (signaling threshold regulating transmembrane adaptor 1)
- SLAMF1 (signaling lymphocytic activation molecule family member 1)
- SNX20 (sorting nexin 20)
- STAP1 (signal transducing adaptor family member 1)
- STXBP2 (syntaxin binding protein 2)
- SUSD3 (sushi domain containing 3)
- TAGAP (T cell activation RhoGTPase activating protein)
- TBC1D10C (TBC1 domain family member 10C)
- TIPE2 (TNF alpha induced protein 8 like 2)
- TMC8 (transmembrane channel like 8)
- TRBC1 (T cell receptor beta constant 1)
- UCP2 (uncoupling protein 2)
- UNC13D (unc-13 homolog D)
- VAV1 (vav guanine nucleotide exchange factor 1)
- WAS (WASP actin nucleation promoting factor)
- ZAP70 (zeta chain of T cell receptor associated protein kinase 70)
